Gene set: anticodon
Species: Homo sapiens
Database: Harmonizome dataset GeneRIF Biological Term Annotations
Set type: biological term
Association: gene-biological term associations from literature-supported statements describing functions of genes
Measurement: association by literature curation

Genes (11):
ALKBH8, YARS1, GARS1, MT-TM, TRDMT1, MT-TK, MT-TI, FARS2, TRK-TTT3-3, CARS1, MT-TR
